GO term: glycerophospholipid catabolic process
Species: Schizosaccharomyces pombe
Database: Gene Ontology annotations
Description: The chemical reactions and pathways resulting in the breakdown of glycerophospholipids, any derivative of glycerophosphate that contains at least one O-acyl, O-alkyl, or O-alkenyl group attached to the glycerol residue.
Identifier: GO:0046475
Synonyms: glycerophospholipid breakdown; glycerophospholipid catabolism; glycerophospholipid degradation; phosphoglyceride catabolic process; phosphoglyceride catabolism
Parent terms: is a glycerophospholipid metabolic process; is a phospholipid catabolic process; is a glycerolipid catabolic process
Child terms with annotated genes: phosphatidylserine catabolic process (1); phosphatidylcholine catabolic process (1)
Aspect: biological process
Evidence codes: IBA biological aspect of ancestor

Genes annotated directly: involved in, IBA (8):
- plb2 (phospholipase)
- gde1 (glycerophosphoryl diester phosphodiesterase Gde1)
- pgc1 (glycerophosphoryl diester phosphodiesterase)
- plb1 (lysophospholipase 1)
- plb3 (lysophospholipase Plb3)
- SPOM_SPBC1348.10C (phospholipase)
- plb5 (phospholipase Plb5)
- plb4 (phospholipase)

Further genes annotated to more specific terms (2):
atg15 nte1
